Organism: Homo sapiens
Source: miEAA, miRTarBase mature

microRNAs (2):
hsa-miR-335-5p, hsa-miR-26b-5p

microRNA set: RGCC
